PMC3470785-NIHMS377161-supplement-3.pdf-166-ZNF212 ZNF212
Homo sapiens, Enrichr library Rummagene transcription factors

Study: PMC3470785
Set type: gene sets mined from supplementary tables of open-access papers
Resource: https://rummagene.com/

Genes (51):
ACSL4, ARFGEF2, ATL1, BMPR1A, CAMK4, CHAD, CHRNB3, CSMD3, CTSF, DHRS1, DRD4, ECE1, ERLIN1, EZH2, FGR, GCNT3, GID4, GPC1, HHIPL1, ME1, MKRN2, OPALIN, PHF1, PRKAA2, RAB40A,
RAB40AL, RAB40B, RAB8A, RASSF1, RPS5, SLC17A8, SOCS2, SPDYA, SSR2, SSX1, SSX2, SSX2B, SSX3, SSX4, SSX4B, SSX5, SSX6P, SSX7, SSX8P, SSX9P, TAF6L, TMEM222, USF1, WDR12, WFIKKN2,
ZNHIT6
